Organism: Homo sapiens
Source: Enrichr library Orphanet Augmented 2021
Set type: genes associated with a disease
Resource: http://www.orphadata.org/

Genes (101):
ADGRF4, ALDH3A1, ANO1, B3GNT3, BTC, CALML3, CBLC, CDCP1, CDH1, CDS1, CFB, CLDN1, CLDN4, COL17A1, COXFA4L3, CWH43, CYP2C18, DEFB1, DSP, DUOXA1, EHF, ESRP1, F3, FERMT1, FGFBP1,
FOXQ1, FXYD3, GJB2, GJB3, GJB4, GJB5, GPR87, GRB7, GRHL3, IL22RA1, IL36G, IL36R, IL36RN, IRF6, ITGB4, ITGB6, IVL, KLF5, KLK8, KRT14, KRT15, KRT16, KRT17, KRT5, KRT6A,
KRT6B, KRT6C, KRT78, LAD1, LAMA3, LAMB3, LAMC2, LGALS7B, LY6D, MAL2, MST1R, NECTIN4, OVOL1, OVOL2, PERP, PRSS22, RAB25, RAET1L, RHCG, RHOD, RIPK4, RNASE7, RNF128, S100A14, S100A2,
SAA1, SACK1B, SCEL, SCNN1A, SDC1, SDC4, SDCBP2, SDR16C5, SERPINB13, SERPINB3, SERPINB4, SERPINB5, SFN, SOWAHB, SOWAHC, SPRR1A, SPRR1B, SPRR2A, STAP2, SYT8, TACSTD2, TFCP2L1, TMEM54, TRIM29, TSPAN1,
UGT1A6

Set: Knuckle pads-leukonychia-sensorineural deafness-palmoplantar hyperkeratosis syndrome ORPHA:2698
